Organism: Homo sapiens
Source: Orphanet rare diseases and associated genes

Associated genes (1):
- FLI1 (Fli-1 proto-oncogene, ETS transcription factor): disease-causing germline mutation(s), PMID:24100448

Disease: Isolated delta-storage pool disease
Isolated delta-storage pool disease is a rare, isolated, constitutional thrombocytopenia disorder characterized by defective formation and/or malfunction of platelet dense granules, as well as melanosomes in skin cells, resulting in variable manifestations ranging from mild bleeding and easy bruising to moderate mucous/cutaneous hemorrhagic diathesis and bleeding complications after surgery.
Identifier: ORPHA:248340
Parent terms: is a Isolated constitutional thrombocytopenia
